Organism: Homo sapiens
Source: ChEA3 tissue library, cervix
Content: genes co-expressed with the factor in samples of this tissue

Co-expressed genes (300):
CD3G, LLNLF-187D8.1, AC008686.1, RPS3AP46, MYO3B, CELF5, NIFKP4, AC091493.1, LRRC4C, RPS2P45, CTD-2062F14.2, SERAC1, TBR1, SLC25A48, PPIL6, RP11-350G24.2, ADRB1, SLC26A4, RP5-928E24.4, SPATA4, RP11-820K3.2, HTATSF1P1, RP11-638L3.4, CT45A9, RP11-788M5.3,
RNF5P1, DNAJB5P1, CT45A8, HABP2, OR2A2, KRT18P36, MYADML, ZNF683, ATP5MC2P4, BCLAF1P2, OPRK1, PSG2, HMGN1P16, SIX3, RP1-203P18.1, GAPDHP68, FOXJ1, CBX3P9, RPSAP6, AC083899.1, GRIA4, GPR35, PDILT, HMGB3P24, ZNF66,
ZNF333, TRIM67, ENPP1, USF1, RP11-1021N1.1, MIR9-1HG, ABC7-42418200C9.1, CACNA1E, DCLRE1C, IRX2, UBTFL11, RP11-475E11.9, ZNF385D, BTBD7P1, RP4-569D19.5, PAK5, NOVA1, GNRHR2P1, ELAVL3, USP27X, MTX1LP, PPARA, RP11-325O24.5, KLHDC1, AC005086.2,
CDKL1, F8A2, PPIAL4G, DOK2, RP11-154D6.2, TPI1P1, FKBP9P1, RPL7AP66, KCNMB4, GLDN, ADAM5, IL1RAPL1, TCEANC, PAX5, ARHGAP44, GLRA1, ZNF284, EMCN, ASPRV1, GPM6B, AMER3, HNF1B, HMGN1P14, RAB12, GDF5,
ADAMTS18, GNG3, ITGAD, DPP6, MS4A10, RP11-266L9.1, FAM76A, FBXL17, AFMID, RND2, SHROOM1, GPLD1, GNPTAB, POU2F3, RHD, CTD-2521M24.13, KLK2, LYPD4, PDE11A, ITPRIPL1, AC004386.4, FAM234B, ICA1L, LRRC37A, NKX3-1,
RIPPLY3, MED15P9, ANKRD13D, ABC13-48559800H2.1, ZSWIM1, LRRC19, IPO8P1, ZNF792, CACNA1D, MIGA1, AC074141.3, RP1-34L19.1, CPEB1, ZNF286B, LMO3, RP5-994D16.11, CACNA1A, SYCP3, FAM124A, BAG4, NUDT4B, NUDT4P2, CALHM1, ZNF483, FAM110D,
ANKS4B, SYCE1L, RP11-483G21.3, RP11-362F19.2, DAW1, KCNT1, SRGAP2B, SHANK1, KLK7, BROX, FOXB1, PIGX, ATP8A2, RND1, RP11-29H23.5, C9orf78, KLHL30, NEUROD1, AC002310.17, RP11-451G4.2, MEMO1, AC013470.6, CT55, ASGR1, SCUBE1,
CTD-2165H16.3, CELF4, MS4A4E, GBP1P1, CDH7, SHOX, SLC22A2, KB-1980E6.2, CEBPZOS, U2AF1L4, NOVA2, RP11-717K11.2, CCL26, CCNDBP1, CNDP1, AC000367.1, KBTBD7, EMX2, SARDH, LIN52, RP11-349N19.2, RP11-345J4.3, CTC1, FGF8, STK31,
PMF1-BGLAP, ZC2HC1C, CTD-3105H18.18, ZNF688, CNR2, SLC60A2P1, MOGAT3, DPF3, SFI1, ZNF578, SLC35G5, PPM1N, RP11-24B13.2, FOXP2, COMP, TRIM72, BTN3A2, RP11-628J14.1, ZNF570, DAPL1, MUC17, RP11-288C17.1, TSPOAP1, SCRG1, POPDC2,
ZBTB20, MSX1, MAST3, PCNX2, SLC36A3, MDGA2, KLHL34, ADCY9, SLC15A1, WBP2NL, PRR15L, RIMKLBP1, ZSCAN4, RBFOX3, ALG14, RP11-354K4.1, SPMIP5, MIXL1, CNGB1, DNAH2, CDH4, STAG2, RNF122, SLC41A2, RSRC1,
SLC25A42, AC006509.7, CRPPA, EFR3B, METTL16, C16orf54, SLC4A1, GDPGP1, NEK5, ZNF514, FAM149A, SLITRK4, CCNC, SH3GL3, MMACHC, AICDA, CNKSR2, ODAD3, PARD6B, KLLN, CFAP157, ERBB3, TLCD2, ZNF285, PRCP,
SLC18A1, AP1M1, FAM27E3, TRPM8, KLHL33, SUMO4, CDC42SE1, PCDHGB6, OR8B7P, GSDMA, TIPE1, SLC29A4, RP11-484L7.1, GPATCH2, NTNG2, SLITRK1, IBA57, ZNF280B, SULT1A1, EIF4BP7, TNNC1, IL12RB1, RSPH10B2, AGBL2, RBM43

Transcription factor: GCM1 (GCM transcription factor 1)
